Organism: Homo sapiens
Source: GenCC gene-disease validity submissions

Genes (1):
- INS (insulin): moderate (autosomal recessive, Ambry Genetics); strong (autosomal dominant, Genomics England PanelApp); strong (autosomal recessive, Genomics England PanelApp); strong (autosomal dominant, Labcorp Genetics (formerly Invitae)) PMID:7303807 PMID:9884331; 2 more

Disease: diabetes mellitus, permanent neonatal 4
Identifier: MONDO:0030089
